DUX3 (Homo sapiens): relations recorded in curated interaction databases

DUX3 interacts with DAPK1 (IntAct/BioGRID) [PMID 29513927]; DUX1 (BioGRID) [PMID 33961781]; DUX5 (BioGRID) [PMID 33961781]; FAT3 (BioGRID) [PMID 33961781]; LRRK2 (IntAct/BioGRID) [PMID 24510904]; MAN2B2 (BioGRID) [PMID 33961781]; PRKCD (BioGRID) [PMID 33961781]; PSME3IP1 (BioGRID) [PMID 33961781]; PSMG3 (BioGRID) [PMID 33961781]; PSMG4 (BioGRID) [PMID 33961781]; RIOX2 (BioGRID) [PMID 33961781].